Transcription factor: GTF2B (general transcription factor IIB)
Species: Homo sapiens
Database: ChEA3 tissue library, pancreas
Content: genes co-expressed with the factor in samples of this tissue

Co-expressed genes (300):
PRPF18 ZFAND6 NRBF2 PPP2R3C BCAS2 ALKBH3 EAPP FGFR1OP2 SNX2 RSL24D1 CAPZA2 ARL14EP TTC1 NGDN PUS3 DCUN1D1 ABRAXAS2 ZCCHC10 C11orf58 DNAJC8 PIGC MINDY3 DNAJA2 RBMXL1 WTAP
CDADC1 PAIP2 LZIC EMC3 SKIC8 INTS12 ZCCHC17 NCK1 FAM204A SKP1 MICU2 TSNAX PRMT9 GIN1 AIMP1 SNW1 ZNF32 DDX20 MED4 ZNF622 POMP UBE2D1 FRG1 ZNF501 CRBN
C3orf38 TSEN15 FBXO4 SARNP PSMD7 ZFAND1 PPA2 GTF3A SRFBP1 COMMD8 STN1 LYRM1 ZNF350 ING3 RLIG1 THAP1 IFT57 DYNC1LI1 ZNF823 RPL5 SYF2 NSUN3 ATG4C RTRAF UPRT
NSL1 ATP5PB RAB18 ATF1 ADPRM RWDD3 ACP1 DDX59 ZNF22 MAP1LC3B LYPLAL1 RHCE CNBP ZNF143 MED6 ATP5F1C RTCA CGRRF1 RSBN1 TRIAP1 TATDN3 ARPC3 PEX2 PPA1 NDUFAF1
SLU7 PARK7 RPA2 RAB9A FBXO8 HSPA14 KATNA1 CCDC59 UCHL3 BLOC1S5 BLOC1S2 ZUP1 SBDSP1 IFTAP MRPS31 SMIM10L1 RNF13 YPEL5 ISCA1 CREM CDC73 VTI1B IGBP1 RNF2 GET1
GPN1 MRFAP1L1 ASNSD1 CWC27 COPS3 ZSCAN32 COQ10B PDCD10 KYAT3 METTL18 TMEM183A RPL22 NUP54 NSA2 MED21 TMCO1 CWC15 POLR2M MYCBP MFAP1 RAB11A TBC1D15 DBR1 CETN2 CHIC2
SELENOF PSMA6 MOB4 PFDN5 DIMT1 CHMP2B ARMC8 TBPL1 RP4-756H11.5 KTI12 TIMM22 SELENOT RCHY1 POLR1F DERA NUFIP1 SDHAF2 HELQ SBDS ZNF267 SRP14 SMYD3 MRPL50 ABI1 MED8
NSMCE2 ALKBH1 THOC7 IER3IP1 NFYB EAF2 CDC37L1 NACA ZNF277 ADK GON7 PSMC1 ACTR6 RHEB MRPS31P4 IFT88 TGDS ZNF14 ALG5 RIT1 STX8 PRPF38A TYW3 SUB1 SAP18
TAF12 ANKRD49 EEF1AKMT1 YEATS4 CLEC4A STXBP3 UBE2F NDUFA6 GNG10 BTBD10 ZNF271P IFT52 TANK MISO1 LYSET HBP1 ASF1A PLEKHF2 TTC5 TIMM17A IDH3A EEF1AKMT2 SNAPC5 ATG5 UBE2N
ETFA RNFT1 VRK1 HARBI1 PET117 FBXO33 NDUFS4 SAR1A DPM1 ETFRF1 SRP9 EFCAB7 TIPRL DRG1 GABARAPL2 EID1 PCNP NDUFA5 CCDC126 TINF2 RBM18 ACADM CDC42SE2 TIGD6 GOLGA7
TXNDC9 MAGOH RIOK2 DPH5 RPS3AP6 CUTC ARV1 TMEM9B MIER1 STARD3NL TIPIN GHITM PDCL CDKL3 RNF138 DERL2 DUSP12 MAGOHB VCPKMT CAAP1 ANKRD13C TXNL1 OBI1 RAMAC EXOSC9
VAMP4 TDRD9 METAP2 CHMP5 VCF1 RPL34 ARPC5 PCMT1 TMEM38B LSM1 TAF7 PSMD10 ZMAT2 RXYLT1 TTC4 ATG4A HDIP1 GABPB1 NOAZFP DCK CCNH WDR20 NDUFA12 OSCP1 POLR3GL
